# preaxial polydactyly I

Organism: Danio rerio
Source: Alliance of Genome Resources disease annotations
Evidence codes: IEA electronic annotation

A polydactyly characterized by the duplication of one or more skeletal components of a biphalangeal thumb and/or hallux that has material basis in homozygous mutation in the GLI1 gene (165220) on chromosome 12q13.

Associated genes (1):
- gli1 (GLI family zinc finger 1): implicated via orthology, IEA based on GLI1 (Hsa)

Identifier: DOID:0060987
Synonyms: PPD1; preaxial polydactyly type 1; Thumb polydactyly
Parent terms: is a autosomal recessive disease; is a Preaxial Polydactyly
